cloacal septation
Gallus gallus, Gene Ontology annotations

The separation of the single opening of the digestive, urinary, and reproductive tracts, the cloaca, into multiple isolated openings during development.

Identifier: GO:0060197
Synonyms: cloaca septation
Parent terms: is a tube morphogenesis; part of cloaca development
Aspect: biological process
Evidence codes: IEA electronic annotation

Genes annotated directly (1):
- WNT11 (Wnt family member 11): involved in, IEA
